# MESP1 (mesoderm posterior bHLH transcription factor 1)

Organism: Homo sapiens
Source: ChIP-Atlas target genes
Method: ChIP-seq peaks within 1 kb of the transcription start site, averaged over public experiments; at most 1,000 genes are listed

Genes ranked by mean peak score (1000):
DLL3 CCDC66 NINJ1 ACTR1B KRTAP3-2 DNASE1 NPM2 HES6 ZNF337 KRTAP3-3 IRAK1BP1 LFNG SECISBP2 GMDS ELAPOR1 SYNE1 RIPPLY1 ARHGAP22 OGFRL1 CUEDC1 CEP85L BLCAP KRTAP4-1 RXRA STRA6
SEMA4D DST CASD1 SASH1 HNMT RNF183 EIF4E3 RIPPLY2 TBL1XR1 TRIM62 MPP4 NEUROD1 KRTAP4-2 DCHS2 INSM1 OR52A1 FGF14 KIF26A BMP1 CYP51A1 TMEM132B LRMDA RTN4 NID2 CIMIP3
GUCA1A ITGAM BDKRB1 MRGPRE TJP2 NFE2L3 SMIM30 MESP1 CPA2 IFT74 SPOCK2 PRXL2A EDA SEMA6D RHOV ZNF821 ETV3 KLF13 FMO1 C10orf71 MARCHF5 CPEB3 BTBD3 TM9SF3 INPP4B
GFRA1 FOXP1 FAM240A MTF2 NOTCH2NLA EPHA2 IRF9 GGT5 LOC100421372 HSPA14 CDNF ASAH2B TMTC3 CEP290 ID1 ECRG4 CSGALNACT1 ACSS3 ANXA6 BCAR1 NKX6-3 LOXL4 NEBL AKAP12 GADD45G
RIC3 DNAJC15 SERPING1 KRTAP4-12 ST3GAL5 LDB1 VSX1 DSCAML1 SRRM4 TMEFF2 SMYD1 FAM163B PGM5 MDM2 PSMD8 TSKU SLC39A14 COLEC12 RGS2 PCBP4 ANAPC15 ADM2 UTP23 PKM OR51D1
CTIF SH3D19 RMND1 RGMB DCPH1 UNC5D TNFSF11 FAM209B SEMA6A SYNC MMP2 KLHL35 ATAD2 MYLK4 JAK2 VWA5B1 PDCD1LG2 ODF4 LIMS1 KMT2A FZD1 JADE1 ZNF623 OXER1 DEPP1
EXPH5 KRTAP9-9 KRTAP9-3 QTMAN PLA2R1 LAMP1 FAM3C SELENON HMGCLL1 CRK ACSM4 RASSF4 C9orf152 CYP19A1 TMEM37 PPP1R11 POLR2J3 CHAMP1 CCDC107 ZNF704 KCNB2 MFAP4 WDR74 PRKAR2B CDC42EP4
MMP26 COBLL1 KMT2C FAIM ZCCHC3 TRIL ATXN7L1 NAA38 GCLM PMEPA1 DUSP4 ARMC2 SEMA3E RCOR3 MAST2 LPAR6 CRYBB1 BLMH ZC3H6 NOLC1 SLC25A32 MDK DCAF13 GATM IGSF3
UBXN6 PELI2 NEK2 ATP1A2 TSC1 KDM1A GFI1B KEAP1 HTR3B PRKCQ SMIM5 LYN GPR146 CDK12 WBP1L MRPL44 FRA10AC1 DCP1A ZBTB18 TRPS1 SEPSECS MEF2D AEBP2 DRG1 FNDC3B
FAM227B DTWD1 CSRP1 CCDC197 TNFRSF19 MARCHF6 FANCL SEMA3C DNAJC9 SEPTIN9 RGMA CAST RRP1B RABGAP1L NNT MTRF1L HSF2BP GYPB BAZ2A ABI2 PPP6R1 BRD10 DLEU7 SLC39A13 CD44
BAIAP2 ADAD1 CTNNB1 TC2N STX18 MOCOS HAS2 ARAP1 PTPN4 PLPPR1 PICALM PDGFD SSBP2 RBL2 MREG HEBP2 GJD2 VTA1 PLD3 NMBR GOLPH3L CGRRF1 RSAD1 RRP9 PTGES2
PARP3 BRWD1 NUF2 HP1BP3 FHIP1A PRTG NEDD1 EPB41L2 TPX2 SNX24 SMAD1 B4GALT5 AQP3 SP140L TMEM222 SULF1 SLC16A6 SECISBP2L RDX CCDC88A CALHM1 ATAD3A ARSG UCP2 PIP5K1B
SEC14L1 PPP4R3B NDP FBRS TCERG1 RBFOX2 GABRB3 EEF2K UPF3B RANBP2 RALGPS2 EPHA5 DNM2 ZNF90 ZNF410 PAK2 NDUFAF5 ESF1 CA14 BCL2L1 YWHAE RPS3A RPS29 RP1L1 PGK1
FRZB ARG2 WDR55 PRKCA NUMBL MC1R UTS2B SLCO4C1 CCDC50 USPL1 HMGB1 H4C11 CALM1 RGPD6 RGPD5 RANBP9 RAD54L2 PEX3 PCSK1 KCTD9 FDX1 CDCA2 ADAT2 TIGD2 SRRT
PALLD OTUD6B KRTAP9-6 POFUT3 PRR19 POT1 PAFAH1B3 OCLN NUCKS1 DRG2 CLDN14 PTPN14 ACVR1 NOTCH2NLB NFIB MYRIP GPR12 ELAPOR2 SERTAD4 PEX10 INAVA CCAR2 ATR TRMO MED7
KANSL1 DDX18 ANKRD36 TRAPPC11 RWDD4 NOTCH2NLC HNRNPD GTF3C6 TRIP4 TGIF1 NDUFS7 GNPNAT1 ENAH ATP6V1B2 AIFM2 CATSPERQ SRCAP SLC47A1 PRC1 NCAPH LOC730183 INTS4 H4C12 GALK2 DNAJB2
DDIT3 COPS2 ARMH3 STAG1 PARK7 MTCH2 KRTAP9-8 INO80C DSTYK ANKRD36C SLC44A1 MRPS14 CCNI SMARCD2 GPD2 DNAJC16 DHX8 CNIH1 ASB6 VARS1 UBE2F TRNAU1AP PSMD6 NOTCH1 CENPC
SSU72 SLC16A7 RNF115 POLR3C EPRS1 DEPDC5 TFPT SNAP47 SMIM14 PRPF31 PLEKHA5 LBR JMJD4 CHST11 CAPZA2 ACAD9 RNF166 CTU2 CCN4 ASIP SLC9D1 SESN1 DCUN1D2 COX20 CEP57L1
C1QTNF6 ZNF593 PLK3 NCAM1 MERTK PABIR1 DNAJC11 C1orf232 ZCCHC4 STAT1 PPP1CB PPIH EPS8 DCK CYP20A1 CCNG2 C1orf74 TIPARP STK24 SCOC PYGM CFAP20 TTC17 TSR3 PDHX
NUP58 GNPTG CREBL2 COX16 APIP ANOS1 ANO10 ANGEL1 SPRING1 RRM2B RNFT2 PRPF18 PPP3R1 NCBP2AS2 NCBP2 LRIG1 LARS2 GOLGA5 FBXO10 ERBIN EPS15 ARHGEF11 AK3 SH3BP4 PFN2
HRH2 FITM1 ARHGAP32 ANXA7 SH3RF2 KRTAP9-7 KRTAP4-3 ECHS1 ADNP UBXN2A TOPBP1 TF TEP1 SH3KBP1 PIP4P2 LUC7L KRTAP4-9 FRG1 FANCA SSH1 SENP6 PRSS12 OSBPL8 NTM KMT5B
GNB2 FUNDC2 FBXO34 DEK CNEP1R1 UQCC2 THYN1 ST6GAL1 SCAF4 PRMT3 PBK NRF1 MPL MBTPS1 HS3ST3A1 GMPS DAB2 BTBD8 ACAD8 ZNF256 ZNF182 SPACA5 PXMP2 POLE PIH1D2
PHIP NKAPD1 MRPL15 KDM2A DVL3 ZNF251 USP30 TRPM7 SREBF2 PKIG KLHDC2 GSE1 ELF2 CLN5 AFF4 ZBED5 SLC9A9 PRR14 POLR1F PLOD2 PDAP1 NAPRT LRRC37A3 HM13 HIBADH
GPAT4 DEGS1 CENPE CAPRIN2 CALM2 CAB39 BUD31 BAG3 ATOH8 UGCG TNIP1 NDFIP1 GBA1 EZH2 EBPL UBR1 UBFD1 TSHB STARD9 SPAG16 SHISA5 PSMF1 PKIA MTERF1 MKNK2
MAD1L1 LUC7L3 LPP KPTN KCNMA1 ITGB3BP HHAT GEMIN4 FOXO6 FBXL17 EFCAB7 EARS2 DIS3L2 CFAP20DC CEP295 CENPS-CORT CENPS C12orf42 ATL1 SYT7 SLC2A1 SIRT4 SDHB RNF146 POLR3H
POLD4 PHF19 KATNA1 HMGCL FNBP1L ELAC1 EIF4A3 CIPC CCNA2 CAPN2 ATP6V1G1 ARL8B ADCY9 ZNF496 ZFAND5 SRSF3 SPNS1 PHLDA3 NSUN6 MLLT10 INKA2 DDX20 CBLL1 ARL5B ADAM23
ZBED8 USE1 CDC50A TEAD1 RCN1 PEX7 OCIAD1 MEMO1 DLGAP1 AP4E1 AATF ZNRF2 ZBTB33 TRIM33 TMEM62 SYT14 NME1-NME2 NME1 NAV2 MED14 H4C3 FAM53B DDX39B CERS4 CADM3
C4BPB ADSS2 ADAMTSL2 ZNF148 WDPCP SYT2 SSX2IP SSBP1 SKIL MDH1 MCMBP KRTAP9-4 GALNT10 EFCAB14 DGKH AVPI1 TSN SRXN1 RBMS1 RAB33B PYROXD1 PRKDC MCM4 GUCD1 COPS8
CELF1 CDADC1 USP38 UIMC1 UGGT1 TRIM25 TRAF1 SIL1 PTP4A2 PLD2 PKN2 INTS12 GSTCD FMNL2 CRLF3 ATG101 VIRMA UBQLN1 TTC4 THAP5 SLC36A4 RFESD NUB1 MAN1C1 GET4
DNAJB9 ATP2B1 SLC66A3 SF3B6 SEMA4B PPP1CC POLE3 LRRN1 IMPACT FN1 FGD4 FAM228B COIL CCNL1 CAP1 C9orf43 ARL14EP YTHDF2 TMEM170B TLR1 SYNRG SLC39A3 RUNX1T1 RASEF RAB14
PRDM2 KDM3A HIKESHI GSN FAM162A EEIG2 ERLIN2 DRAP1 CMTR2 MIX23 C11orf68 ARHGEF12 VPS26C TCEA2 SRRM3 PLEKHF2 MRPS31 MKS1 MAPK14 HBEGF GSTA4 GALM CLK4 ATL2 YPEL1
USP32 TCF20 TACC1 SIGMAR1 RNF19A RAPH1 RAB3IP PER3 NRAS NDUFB7 LRRFIP1 HACL2 EIF4B EGLN1 ECT2 DDX41 CUEDC2 CLK1 APOL3 AKT2 ZNF775 ZNF609 ZNF134 ZMPSTE24 TSPAN4
TRIM37 SPOPL SFT2D2 SERPINB1 SCNM1 POLR2L PLEKHM3 PEDS1-UBE2V1 PEDS1 PDGFRA PARP2 NABP1 MINDY4 LYSMD1 KCTD18 HAUS4 H4C5 GSTP1 FNIP2 DYNLRB2 CHST10 CCDC59 ATF3 AKAP7 ZER1
ULBP1 TMEM18 SMN2 SMN1 RAC1 IPO11 INO80B GNAL FOXP4 FAM120B C1orf53 C1GALT1 BTBD1 ZNF740 ZC3H15 USP8 SEPTIN4 RPS2 RFC3 RAP1GDS1 PAK1 OXNAD1 MARCHF7 MAK16 LIN54
KIF2A KCTD8 KBTBD7 INKA1 IER3IP1 HSD17B11 FARP1 SLX9 DPH3 CSAD CCDC91 RIMOC1 TAFA4 TADA2A STARD3NL SRSF4 PPP5D1P OSBPL6 NFE2L2 NAA35 KRTAP4-5 HARBI1 H4C8 GPBP1 ESCO1
CRBN CALM3 ATG13 ANP32B ACACA AADAT ZNF3 TTC32 TBCE SPAST RPL34 RBM43 PGAM5 OTUD1 NOTCH2 MYCBP2 MSN MOB1B MAPRE1 LCORL ATOSA DOCK7 DDI2 CSTB CATSPERE
BICD1 ZC3H3 WDR53 TVP23B TIGD4 SRSF11 SLC9B1 RPA2 RMND5B RBM15 PSMC4 NSA2 ME1 LDHA HADHB HADHA GFM2 GAREM1 GAR1 FXN FBXO45 FAM135A DTD2 DMAP1 CDCA4
ZNG1E ARFIP1 AGAP1 ACADM YEATS2 TRMT2A TPM1 TMEM14B TATDN2 TANGO2 SH3PXD2A SAR1A RNASEH2B RANBP1 PRKCSH PDRG1 NINL MMACHC ICMT HPF1 CSRP2 IFT38 CEP350 CEP112 CCDC163
ODAD3 CAPRIN1 UMAD1 TMTC4 SCFD1 RAB5C PPP2R3A PDE4D MRPL3 LPIN2 GPR176 EP300 CUL3 CARNMT1 C19orf47 BCLAF1 ALDH9A1 ABCF3 ZNF75A TIGD7 TACC2 STOML1 SLC4A7 SLC25A40 SLC16A1
SKA1 RTTN RC3H2 RAD9A PSMD5 PIK3C2B KIF22 MACF1 HPS5 GTF2H1 EIF3M DBF4 CKAP4 ATIC ZNF282 YTHDC1 WASHC5 UBA6 TNFRSF21 TADA1 STRN3 SPIN1 SLC25A20 SGK3 SERINC5
